Gene set: flavin
Species: Homo sapiens
Database: Harmonizome dataset GeneRIF Biological Term Annotations
Description: A derivative of the dimethylisoalloxazine (7,8-dimethylbenzo[g]pteridine-2,4(3H,10H)-dione) skeleton, with a substituent on the 10 position. (Chemical Entities of Biological Interest Ontology, CHEBI_30527)
Set type: biological term
Association: gene-biological term associations from literature-supported statements describing functions of genes
Measurement: association by literature curation

Genes (17):
- ACADM (acyl-CoA dehydrogenase medium chain)
- ACADS (acyl-CoA dehydrogenase short chain)
- CALM1 (calmodulin 1)
- CHCHD4 (coiled-coil-helix-coiled-coil-helix domain containing 4)
- CREG1 (cellular repressor of E1A stimulated genes 1)
- CRY1 (cryptochrome circadian regulator 1)
- EDN1 (endothelin 1)
- GCDH (glutaryl-CoA dehydrogenase)
- GFER (growth factor, augmenter of liver regeneration)
- MAOA (monoamine oxidase A)
- MTRR (5-methyltetrahydrofolate-homocysteine methyltransferase reductase)
- NOS1 (nitric oxide synthase 1)
- NOS2 (nitric oxide synthase 2)
- NQO1 (NAD(P)H quinone dehydrogenase 1)
- NQO2 (N-ribosyldihydronicotinamide:quinone dehydrogenase 2)
- RFK (riboflavin kinase)
- RNLS (renalase, FAD dependent amine oxidase)
